Organism: Mus musculus
Source: miEAA, NPInter mature

microRNAs (4):
mmu-miR-153-3p, mmu-miR-323-3p, mmu-miR-6349, mmu-miR-758-3p

microRNA set: Gm23069
